Set: activation of protein kinase activity (GO:0032147)
Species: Caenorhabditis elegans
Database: WormEnrichr library GO Biological Process GeneRIF Predicted zscore
Set type: genes predicted for the term from their co-expression with genes already linked to it

Genes (200):
cmtr-1 ten-1 daf-8 prp-8 set-19 pqn-87 bris-1 dip-2 pis-1 ipla-2 mig-38 myrf-2 vps-50 tmem-131 lrp-2 unc-116 ddr-2 sax-2 F07C6.4 daf-19 mbk-2 sor-1 C06B8.7 K10C3.4 T28B11.1
C09D4.4 nurf-1 afd-1 phka-1 fzr-1 skn-1 maco-1 sptf-3 trr-1 dgk-4 rbc-1 pac-1 snf-6 ama-1 tub-2 W07E11.1 R04E5.8 par-1 lat-1 cdh-4 daf-1 nhl-2 wnk-1 cip-2A sax-7
mel-11 mtm-3 snx-13 gei-8 tbc-9 F46H5.4 unc-33 gex-2 toca-1 tat-5 B0511.12 pezo-1 ncam-1 cdh-3 cyld-1 grk-1 enpl-1 bltp-2 F28C1.3 Y39G10AR.11 kin-4 dnj-8 lin-59 fnip-2 sel-2
unc-73 unc-34 gex-3 F39C12.1 csk-1 nlr-1 syd-2 attf-3 dhhc-8 ced-7 zoo-1 miz-1 crml-1 ced-1 ubr-5 let-765 lrk-1 tol-1 ttc-17 trcs-2 M03C11.3 sup-37 ikke-1 nhr-20 let-526
adm-2 mtm-5 F55A12.5 rga-9 hecd-1 piki-1 hmr-1 sup-17 unc-71 trpp-9 hgap-2 dpy-21 T10D4.6 chd-3 F56C9.10 sma-9 ZK524.4 cam-1 sdc-3 zfp-1 set-16 mask-1 rict-1 dlg-1 lst-6
unc-44 mrck-1 rpm-1 K09F5.6 ceh-44 unc-70 rig-4 gck-4 snx-27 vav-1 Y75B8A.6 F54B3.1 cst-2 hpo-11 snrp-200 chd-7 clr-1 lin-13 Y50D7A.8 smp-1 unc-40 spc-1 vab-1 jac-1 sur-2
sin-3 T24B8.7 kin-18 par-3 unc-16 hmp-1 rin-1 unc-26 gldi-3 M01B12.4 vps-11 wdfy-3 tra-2 tftc-1 sma-1 Y32H12A.8 daf-2 M02E1.1 rbr-2 cbp-1 sam-10 tres-1 hmp-2 pqn-41 depd-5
gls-1 rbc-2 ced-5 sax-3 cnt-2 cpt-1 plx-2 T11G6.5 mnk-1 egl-27 spk-1 crb-1 baz-2 plx-1 pdzd-8 ptp-3 ZK688.5 magi-1 F26F12.3 frm-7 ssl-1 lin-36 let-711 let-363 fhip-1
